Organism: Homo sapiens
Source: GenCC gene-disease validity submissions

Genes (1):
- HNF1A (HNF1 homeobox A): supportive (autosomal dominant, Orphanet) PMID:22802087 PMID:25733449

Disease: hyperinsulinism due to HNF1A deficiency
Identifier: MONDO:0017935
